oligodendrocyte apoptotic process
Macaca mulatta, Gene Ontology annotations

Any apoptotic process in an oligodendrocyte. Oligodendrocytes belong to a class of large neuroglial (macroglial) cells in the central nervous system, where they form the insulating myelin sheath of axons.

Identifier: GO:0097252
Parent terms: is a glial cell apoptotic process
Aspect: biological process
Evidence codes: IBA biological aspect of ancestor; IEA electronic annotation; ISS sequence or structural similarity

Genes annotated directly (2):
- TNFRSF21 (TNF receptor superfamily member 21): involved in, IBA; IEA
- TP53 (tumor protein p53): involved in, IEA; ISS
